CTC-338M12.7
Homo sapiens, miEAA, NPInter mature

microRNAs (30):
hsa-miR-1197 hsa-miR-1224-3p hsa-miR-1249-3p hsa-miR-143-3p hsa-miR-184 hsa-miR-199a-5p hsa-miR-199b-5p hsa-miR-216a-3p hsa-miR-296-3p hsa-miR-299-3p hsa-miR-302b-3p hsa-miR-3184-3p hsa-miR-339-5p hsa-miR-3529-5p hsa-miR-378a-5p hsa-miR-378b hsa-miR-378c hsa-miR-378d hsa-miR-378e hsa-miR-378f hsa-miR-378h hsa-miR-378i hsa-miR-422a hsa-miR-423-5p hsa-miR-4770
hsa-miR-491-3p hsa-miR-6088 hsa-miR-668-3p hsa-miR-744-3p hsa-miR-874-3p
